Organism: Rattus norvegicus
Source: miEAA, SM2miR mature

microRNAs (45):
rno-miR-106b-5p, rno-miR-10a-5p, rno-miR-125b-5p, rno-miR-128-3p, rno-miR-130a-3p, rno-miR-130b-3p, rno-miR-132-3p, rno-miR-146b-5p, rno-miR-148b-3p, rno-miR-150-5p, rno-miR-152-3p, rno-miR-181a-5p, rno-miR-182, rno-miR-183-5p, rno-miR-185-5p, rno-miR-191a-5p, rno-miR-199a-3p, rno-miR-199a-5p, rno-miR-200a-3p, rno-miR-200b-3p, rno-miR-203a-3p, rno-miR-210-3p, rno-miR-214-3p, rno-miR-221-3p, rno-miR-222-3p,
rno-miR-23a-3p, rno-miR-23b-3p, rno-miR-24-3p, rno-miR-296-5p, rno-miR-29a-3p, rno-miR-30c-5p, rno-miR-323-5p, rno-miR-328a-3p, rno-miR-329-3p, rno-miR-34a-5p, rno-miR-34c-3p, rno-miR-429, rno-miR-484, rno-miR-505-3p, rno-miR-543-5p, rno-miR-92a-3p, rno-miR-92b-3p, rno-miR-93-5p, rno-miR-99a-5p, rno-miR-99b-5p

microRNA set: Comfrey
